MSTO-211H
Homo sapiens, Harmonizome dataset Sanger Dependency Map Cancer Cell Line Proteomics

cell line derived from Mesothelioma Metastasis (Cell Model Passports, SIDM00640)

Link: https://cellmodelpassports.sanger.ac.uk/passports/SIDM00640
Set type: cell line
Association: gene-cell line associations by differential expression of genes across cell lines
Measurement: protein expression by mass spectrometry

Higher abundance (99):
- C11orf58 (chromosome 11 open reading frame 58)
- PSMB5 (proteasome 20S subunit beta 5)
- ME2 (malic enzyme 2)
- RFC2 (replication factor C subunit 2)
- NCBP1 (nuclear cap binding protein subunit 1)
- ADH5 (alcohol dehydrogenase 5 (class III), chi polypeptide)
- SERPINB2 (serpin family B member 2)
- ATXN10 (ataxin 10)
- NLN (neurolysin)
- EXOSC4 (exosome component 4)
- PPID (peptidylprolyl isomerase D)
- RAB28 (RAB28, member RAS oncogene family)
- PXN (paxillin)
- RPL32 (ribosomal protein L32)
- ERI1 (exoribonuclease 1)
- UROD (uroporphyrinogen decarboxylase)
- EXOSC7 (exosome component 7)
- PTGES3 (prostaglandin E synthase 3)
- KIF7 (kinesin family member 7)
- ECI2 (enoyl-CoA delta isomerase 2)
- ARHGEF11 (Rho guanine nucleotide exchange factor 11)
- IGSF3 (immunoglobulin superfamily member 3)
- ELAC2 (elaC ribonuclease Z 2)
- UAP1 (UDP-N-acetylglucosamine pyrophosphorylase 1)
- SF3B3 (splicing factor 3b subunit 3)
- PSMD2 (proteasome 26S subunit ubiquitin receptor, non-ATPase 2)
- COPS5 (COP9 signalosome subunit 5)
- PRMT1 (protein arginine methyltransferase 1)
- SQSTM1 (sequestosome 1)
- ATOX1 (antioxidant 1 copper chaperone)
- ACO1 (aconitase 1)
- VPS26A (VPS26 retromer complex component A)
- DCUN1D5 (defective in cullin neddylation 1 domain containing 5)
- PTX3 (pentraxin 3)
- TSC2 (TSC complex subunit 2)
- TXN (thioredoxin)
- FASN (fatty acid synthase)
- PPP1CC (protein phosphatase 1 catalytic subunit gamma)
- ZWINT (ZW10 interacting kinetochore protein)
- SMS (spermine synthase)
- TFPI (tissue factor pathway inhibitor)
- CYCS (cytochrome c, somatic)
- HCCS (holocytochrome c synthase)
- ARL2BP (ARF like GTPase 2 binding protein)
- CFDP1 (chromatin remodeling protein CFDP1)
- TMSB10 (thymosin beta 10)
- GNPDA1 (glucosamine-6-phosphate deaminase 1)
- HSPH1 (heat shock protein family H (Hsp110) member 1)
- EXOSC9 (exosome component 9)
- TCOF1 (treacle ribosome biogenesis factor 1)
- TNPO1 (transportin 1)
- EIF6 (eukaryotic translation initiation factor 6)
- NPM1 (nucleophosmin 1)
- PCBP3 (poly(rC) binding protein 3)
- ALPG (alkaline phosphatase, germ cell)
- RPL15 (ribosomal protein L15)
- RAB35 (RAB35, member RAS oncogene family)
- C11orf68 (chromosome 11 open reading frame 68)
- ALB (albumin)
- GOT2 (glutamic-oxaloacetic transaminase 2)
- AKT1S1 (AKT1 substrate 1)
- STUB1 (STIP1 homology and U-box containing protein 1)
- RAN (RAN, member RAS oncogene family)
- GRPEL1 (GrpE like 1, mitochondrial)
- SCARB1 (scavenger receptor class B member 1)
- TXNRD1 (thioredoxin reductase 1)
- BCCIP (BRCA2 and CDKN1A interacting protein)
- DR1 (down-regulator of transcription 1)
- EMG1 (EMG1 N1-specific pseudouridine methyltransferase)
- DNAJA2 (DnaJ heat shock protein family (Hsp40) member A2)
- GNPNAT1 (glucosamine-phosphate N-acetyltransferase 1)
- RUFY3 (RUN and FYVE domain containing 3)
- NUP62 (nucleoporin 62)
- RPL3 (ribosomal protein L3)
- SNRPC (small nuclear ribonucleoprotein polypeptide C)
- PGM2 (phosphoglucomutase 2)
- COPS6 (COP9 signalosome subunit 6)
- NUP93 (nucleoporin 93)
- ANAPC16 (anaphase promoting complex subunit 16)
- E2F4 (E2F transcription factor 4)
- NMRK2 (nicotinamide riboside kinase 2)
- PAWR (pro-apoptotic WT1 regulator)
- EXOSC8 (exosome component 8)
- FLNC (filamin C)
- NUTF2 (nuclear transport factor 2)
- CSNK2A2 (casein kinase 2 alpha 2)
- HSPA4L (heat shock protein family A (Hsp70) member 4 like)
- POLR2F (RNA polymerase II, I and III subunit F)
- COPS7A (COP9 signalosome subunit 7A)
- NDUFAF2 (NADH:ubiquinone oxidoreductase complex assembly factor 2)
- CIAPIN1 (cytokine induced apoptosis inhibitor 1)
- SUMO1 (small ubiquitin like modifier 1)
- FXN (frataxin)
- ABCE1 (ATP binding cassette subfamily E member 1)
- BMP2K (BMP2 inducible kinase)
- TIMM9 (translocase of inner mitochondrial membrane 9)
- RPS9 (ribosomal protein S9)
- EIF5A (eukaryotic translation initiation factor 5A)
- PTPRF (protein tyrosine phosphatase receptor type F)

Lower abundance (99):
SPTAN1 RNF168 TDRD5 SIRT2 RALYL ACTL9 PCYT1B ZNF296 WAS SOX6 CCNB2 AFP ECH1 LOC105378547 BRD9 RPL37 MINK1 KLHL7 C19orf12 PDGFRB ALDH3B1 NAGA RMND5A SLC6A16 KIFC1
NRM MTIF3 DHRS3 OXR1 CCDC175 SARDH MMRN1 PUM2 MTNAP1 PLK1 CDCA2 PPP3R1 PALM3 IGSF8 SPTBN1 RAB2B ARL6IP6 NFKBIB USP29 FCHSD1 CIP2A ZNF512B SPTBN2 RAB30 NKIRAS1
PC MRC2 PLPP6 ING1 CPS1 EFNA1 CBX2 WRAP73 KIAA1671 WDR27 TMEM126B TDRKH HSDL1 CYP4F22 SNIP1 SDF2 SUN2 SHROOM3 MAP2K7 LOC105376171 SYNPO PHC1 INTS4 NCOA5 SHCBP1
RHOB EVL RABAC1 RBMX2 KCTD1 MPP1 CDC20 GRB10 TTC22 ELL KLHDC4 NFATC1 CNTN5 MAN1B1 COG1 NNMT PBX1 KIF22 SEC24A LMAN2L XPNPEP3 SCAND3 PHKA2 MRPL51
